# mmu-miR-654-5p

Organism: Mus musculus
Source: Enrichr library TargetScan microRNA 2017
Set type: predicted targets of a microRNA
Resource: http://www.targetscan.org/

Genes (1456):
Tmem64, Map3k3, Ctnna3, Mlycd, Slc12a1, Gja3, Sack1h, Smad9, Nkx2-2, Cybrd1, Stxbp5l, Pwp1, Atxn1, Frem2, Xylt1, Tbx4, Adgrg6, Neurl1b, Ece1, Nipa1, Kif13a, Zxdc, H2ax, Ctc1, Ephx1,
Arl6ip5, Itprip, Ipo9, Srek1ip1, Pcdhga2, Alx4, Hs6st3, L3mbtl4, Pacsin2, Pcdhgb2, Zfp526, Tceal6, Chdh, Crb2, Zfp365, Srl, Masp1, S1pr1, Phip, Fam120a, Sell, Stag3, Rnf185, Ifitm5, C17ORF50,
Atp10b, Rab11fip3, G6pdx, Ninl, Cep85, Ptchd1, Mob1b, Efnb3, Slc44a5, Krt74, Fbxl20, Mvb12b, Msr1, Lancl3, Asphd2, Vegfa, Rcc1, Prkcb, Ccdc120, Pnp, Wee1, Ano5, Ccdc6, St8sia3, Notch2,
Tmem170b, Bccip, Slc6a14, Sim2, Myom2, Ankrd23, Unc5cl, Kif1b, Kctd13, Zbtb47, Hap1, Btf3l4, Epha5, Zdhhc3, Gna13, Pthlh, Zfp219, Gpatch3, Enam, Trp73, Pola1, Gfra4, Bet1l, C10ORF111, Insc,
Hells, Osbpl6, Ccdc85a, Sntb2, Zbtb21, Tmem165, Itm2a, Il17ra, Auts2, Prdm2, Golt1a, Obscn, Rims2, Prlr, Gorab, Gdf11, Med12l, Hif1an, Ndrg4, Stard13, Crot, Maml1, Dr1, Tgfbr3, Nalf2,
Glce, Wls, Dhx15, Smc1b, Csmd3, Rb1, C2ORF71, Smyd4, Erich3, Fam110b, Nup58, Calml4, Loxl3, Slc30a5, Kl, TP63, Shc3, Tanc2, Cd226, Pcdhga5, Kbtbd4, Arhgef39, Klhl31, Pdzd9, Cfap263,
Pbx1, Atg4a, C5ORF42, Apool, Zic4, Kcnj10, Zmym2, Tmem185a, Bclaf1, Pcdhgc4, ISY1-RAB43, Tmem236, S100pbp, Spint1, Fem1c, Slc30a4, COMMD3-BMI1, Fnip2, Ice2, Usp9x, Esrrg, Retreg3, Frs2, Nolc1, Ntn1,
Ablim2, Pcdhgc5, Adamts2, Rock2, Uprt, Epb41l4b, Acsl1, Lmo3, Nrg1, Otp, Satb2, Nrcam, Ndufb11, Abce1, Zbtb3, Pex3, Abcc9, Ubap2, Plekha7, Eif4ebp2, Relch, Hps3, Dpysl4, Pcsk6, Rps6kc1,
Entpd7, Zfp703, Sgk1, Trim44, Kcnq3, Bbx, Arhgef9, Ssh2, Prrx1, Crtc3, C12ORF29, Mef2c, Myl1, Mdfi, Notch3, Tmed7, Lman1, Ldlrad2, Rps6ka6, Cgrrf1, Ift80, Csf2, Pcsk1n, Anp32e, Slc7a2,
Foxr2, Cd47, Herc3, Gng12, Pkn2, Ralgps2, ZNF236, Lratd2, Afap1l1, E2f3, Dcaf10, Ammecr1l, Fat3, N4bp2, L1cam, Pcdhga7, Nedd4, Pcdhga9, Itgav, ZNF384, Ccnd2, Shroom2, Dcaf17, Cadm2, Lrrc59,
C17ORF67, Lamc2, Il27, Il12b, Tmem223, Mon2, Flywch1, Pcdhga10, Tspyl5, Rab40c, Tmem95, Angel1, Prr11, Creb5, Zfp12, Pgm5, Wnt2b, Zfp583, Pkhd1, Snx20, Marchf6, Pcdhga11, Ssx2ip, Mtus1, Trim33,
Kras, C11ORF58, Abhd3, Rbm14, Alg2, Agl, Gng2, Kcnk10, Efna5, Cmip, Arhgef4, Kat8, Ipo4, Zbtb4, Plag1, Tagln2, Fam168b, Stx3, Mast4, Mysm1, Rph3al, Ankrd34b, Dap, C20ORF194, Inpp5a,
Prdm16, Adcy1, Nanos1, Abhd10, C6ORF89, Pabpc4l, C1ORF141, Tmem151b, Pptc7, Purb, Insig1, Dpep1, Ceacam1, Dio2, Cxadr, Xkr4, Tcf7l1, Ubl3, Skp1, Tnfsf4, Atg13, Usp9y, Thap6, Hycc1, Cep68,
Tmem215, Ank3, Nptn, Mospd1, Lin28b, Dhx8, Rasal2, Magea5, Cd274, Kansl3, Dusp29, Ube2h, Pgm3, Slc12a6, Unk, Wdr47, Zfp641, Agpat3, Eeig2, St8sia2, Pcdhga6, Gpsm1, Impact, Zfp618, Ubl4a,
ZNF853, Llph, Ildr2, Pcdhgc3, Rpp30, Tgoln2, Slc6a17, Chrna1, Thbd, CNTNAP5, Cnrip1, Rcn2, Tmod2, Ppcs, Tra2b, Vat1l, Runx1, Pcdhgb1, KIAA0825, Cgref1, Prdm1, Pou2f1, Pcmtd1, Nop9, Asb9,
Dclre1b, Sdc2, Pcdhgb6, Rusc1, TRIM22, Ptgs1, Tmpo, Skp2, Fam219a, Lpgat1, Smg1, Foxa2, Evi2b, Fzd3, Pcgf3, Usp33, Gja4, Thy1, Igdcc4, Drd2, Capn6, Mpeg1, Kcnn3, Wscd1, Dennd10,
Slc30a7, Enoph1, Otub2, Ap4e1, Epb41l5, KLLN, Elmo1, Tead4, Fuca1, Axin1, Awat2, Zfp518b, TCEAL2, Klhl23, Pxmp4, Strn, Plekhm1, Cnksr3, Srrm3, Slc44a1, Recql, Adrb3, C19ORF57, Rce1, Ubn2,
Megf11, Sox8, Snph, Spink5, Ghr, Krtap5-4, Oprk1, Slc1a3, Nhlh1, Prkar2b, Agfg1, Ap1ar, Slc25a42, Ano1, Lrrfip2, Calcr, Tiam2, Myt1l, Srrm4, Nfat5, Opa3, Entpd1, Cpd, Faxc, Ca5b,
Dcx, C5ORF63, Ncf2, Sgo1, Gemin2, Phf20l1, Rdx, Htr3a, Mafg, Rhoq, Adgra1, Cdk6, Ugt8a, Rmdn2, Itgb3, Cgn, Trmt9b, Ly6g6c, Myo3b, Asb14, Hey1, Elovl2, C6ORF62, Rbmxl1, Mtcl3,
Arsa, M6pr, Pds5b, Dcc, CLTCL1, Hnrnpa2b1, Pik3r5, Mtfr1, Zeb1, Erbb4, Slc25a21, Rxra, Zfp592, Pcdh19, Wdr26, Opa1, Cldnd1, Prpf18, Eif4e, Ttbk1, Zfp367, Rsu1, Rlim, Rrbp1, Spast,
Igsf9b, Mims1, Iyd, Sema6d, Fbxo46, Tapt1, Dcaf8, Drp2, Tspyl4, Ap3m1, Zfp280d, Aff1, TCEAL4, ZNF648, Cnst, Smndc1, Clgn, Cldn1, Galnt15, Rmnd5a, Slc35a2, Swap70, Cdh4, Lmln, Kcmf1,
Pcdhga1, Phf24, Gcc1, Fut1, Rbmx, Slc38a2, Irs1, Pcdhgb7, Faim2, Cdkn2c, Ube2w, Abi2, Atp2b4, Epha4, Srf, Foxj3, Synpo, Creb3l2, Adprm, Arhgap5, Xiap, Samtor, Cry2, Ocrl, Stap1,
Ak2, Trpm3, Slc22a20, Hsp90aa1, Map1lc3b, Nedd1, Atp8a1, Kansl1l, Mpc2, KIAA1211, Slc2a12, Tead1, Marchf5, Mrpl42, Trim66, Dbx2, Gpcpd1, Kat7, Adcyap1r1, Coch, KIAA1147, Get4, Plp1, TIAF1, Klhl12,
Agps, Fermt1, Cmtm6, Camsap1, Ptger3, Exoc5, Phf3, Runx3, Setd7, Tnrc6b, Hs2st1, Txndc17, Ppp1r9a, Rbak, Ppp3ca, Tvp23a, Shisa6, Hopx, Pcdhga12, Atp6v1c2, Epo, Mapk1, Map6, Syncrip, Mmp25,
Sfmbt2, Tbc1d1, Lrrtm2, Synj1, Rbl2, Kcnd2, Pde5a, Cacna1i, Dock4, Atat1, Rtn4rl1, Clcn6, KIAA0408, Sstr3, Papolg, Or51e2, Tmem123, Oxnad1, Rab30, Cpsf2, Samd4, Atpaf1, Zfp148, Megf9, Onecut2,
Med9, Ccnyl1, Lrp8, Sass6, Csnk1a1, Adgrg3, Mdga1, Rps27l, Itgb1bp1, Cdc25c, Atg9a, Glt8d1, C2ORF68, Wnk1, Rragd, B4galt1, Gatad2b, Vps13b, Peg10, Rad51b, Ctsc, Creg2, Efhc1, Psmb2, Cd83,
Nsd1, Ube2d4, Wipf1, Ctns, Aak1, Sorcs2, Nptxr, Kctd5, Fam8a1, Ddhd2, Perp, Zfp609, Scly, G6pc1, Unc5c, Helz, Trerf1, Ppm1m, Lcmt2, Ppm1b, Srgap3, Gnal, Emd, Gpat4, Papss2,
Tmed5, Zfp418, Tlcd5, Stpg3, Dsc1, Rcan1, Asf1a, Vcl, Kbtbd2, Phf6, Kif1a, Tram1, Adgrg5, Eda, Kctd15, Ctdsp2, Mbnl1, Agrn, Vstm4, Pcsk1, Usp37, Slc6a2, Tenm4, Drc2, Sar1a, Mrfap1,
Slc38a1, Dedd, Nhlh2, Foxi1, Arap1, Hdac9, Terf2ip, Utf1, Tfcp2l1, Irag1, Phtf2, Bphl, KRTAP9-2, Cdkn2b, Ankrd22, Rnf19b, Calcrl, Dnajc3, Crlf3, Nptx2, Son, Akt2, Dcun1d1, Gdap2, Calm1,
Scrn1, Tmem71, Gpc1, Aga, Mlf1, Actr1b, Wasf1, Lonrf2, Ptp4a1, Celf6, Hsf2bp, Cd80, Tnfaip1, Tpp1, Cx3cr1, Ptgfrn, Pip4p2, Arpp21, Golm2, N4bp1, Cacnb4, Ptprm, Ppm1a, Sema3d, C20ORF196,
Tecr, Gper1, Insyn2a, Sh3pxd2a, Zfand1, Traf6, Rnf38, Poli, Ptpn22, Phc2, Ppm1k, Spcs3, Tril, Mgme1, Igf1r, Nav1, Sec61a1, Kmt5b, Usp32, Sgcd, Phf12, Cst7, Nat8l, Nf2, Dixdc1,
Sp1, Ptar1, Edem1, Spryd7, Snx33, Tsc22d2, Fermt2, Rapgef1, Coro2a, Rln1, Mapk14, Adam12, Arpp19, Kif16b, Epn3, Robo2, Tenm1, Fmnl2, Adat1, Ppp1r3b, Map6d1, Ankfy1, Eif2b2, ZNF671, Slc41a2,
Dhrs11, Ube2l3, Arf3, Spin4, Rcsd1, Usp48, Rc3h1, Fga, Ptgfr, Cd276, Fbxo31, Nox4, Ankrd34a, Runx1t1, Bmp3, Slc5a3, Dcun1d5, Gorasp1, Col19a1, Nfatc4, Lsm6, Jazf1, Golt1b, Apba2, Tmem167b,
Capstert, Lratd1, Zfp512, Tpr, Tprg1, Lrrc41, Kbtbd6, Slc16a1, Nhs, Ybx1, Mras, Rab5b, Rala, Nufip2, Lactb, Slc10a2, Slc37a1, Btrc, Sox6, Lox, Edn3, Zranb2, Atp2b1, ZFY, Ssr1,
Mtmr2, Hes6, Gli3, Slc2a8, S100z, Ganc, Trmt61a, Efcab14, Asph, Rab22a, Cyb5b, Supt7l, Armc10, Cpeb3, Ccdc88a, Frmpd4, Pex11a, Uggt1, Umodl1, Amotl1, Degs2, Gas1, Pacs1, Samsn1, Aadacl4,
Nr2c2, Gpm6b, Mycbp, Fgf20, Fbn2, Cfap97, Kpna1, Rgs11, Gnai3, Hbp1, Susd6, Kpna6, Bcl2l11, Triap1, Msl2, Fbxo4, Vamp3, Stard7, Rcor1, Cyp4v3, Nfatc1, Eps8l2, Btbd3, Arl3, Fnbp1l,
Stambp, Pabir3, Angpt4, Foxn3, Nexmif, Mat1a, Itpr2, Rbbp5, Mkln1, Cxcl14, Tfdp2, Sdhc, Ubr3, Ltn1, Lats1, Ptbp2, Traf5, Dmtn, Itm2b, Kdm5d, Cers6, Inka2, Fmn1, Igf2bp1, Tmem87b,
Spats2, Dynlt3, Plekha8, USP6, Atxn10, Trpc4ap, Larp4b, Trim58, Ss18l1, Arhgef2, Col8a2, Cdc27, Tfcp2, PQLC2L, C1ORF61, Gpm6a, Erlec1, Ralgapa2, Stc1, Smim12, Rab36, Slco4c1, Aplp2, Slitrk4, Fam13a,
Vangl2, Ist1, Agfg2, Trip4, Twsg1, Avpi1, Fbxw11, Gria3, Kcnma1, Atg14, Fam135a, Rere, Dtna, Sfxn2, Degs1, Hook3, Trpc5, Acp3, Exoc7, Mettl21a, Serpinb8, Crppa, Bmpr2, Etv1, Ube4a,
Kcnip1, Prkd3, Ltbp2, Cdk16, Cnga3, Parp12, Tmem260, Mesd, Slc22a14, L3mbtl3, Tgfb2, Phactr4, Aqp4, Arl8b, Tmed10, Lin7c, Ralgps1, Dsg2, Opcml, Gpr26, Disp2, Ola1, Tsn, Slc30a6, Slc25a10,
Slc5a7, Acaca, Pcdh9, Rbfox3, Sestd1, Olfm3, Lancl2, Apbb2, Hs1bp3, Surf4, Map2k4, Sdc3, Plac8, Gfra1, Zfp91, Krtap5-5, Bmpr1b, Cd34, Col14a1, Bclaf3, Tent4a, Tceal3, Hapln4, Atp1b4, Myo18a,
Ccdc33, Kng1, CCL13, Dbnl, Egr1, Mertk, Cyb561d1, Oprl1, Wipf3, Cpne9, D630045J12Rik, Ublcp1, Desi2, Kcns1, Vax1, Zc3h13, Vti1a, Slc13a4, Zzz3, Fut9, Stx17, Stmnd1, Pcdh10, Fez1, Lzts1, Vipr1,
Rbm22, Smad5, Stag2, Pmm2, Smad2, Sar1b, Nek9, Lyrm7, Gabarapl1, Dlst, C1ORF21, Zcchc3, Kif26a, Zfx, Pakap, Trim50, Hs6st1, Kalrn, Adamts17, Tmem47, Zfp451, Rem2, Senp7, Pnma3, Zc3h7b,
Col1a1, Smurf1, Eif2a, Loxl4, Klf10, Fam78a, Ccdc66, Fbxo28, Tspan33, Myrf, Chd2, Dpysl3, Fignl2, Wwc2, Pnma2, Ramp1, Prnp, Mtss1, Cask, Qki, Pcdhga4, Zfp318, Zfp422, Gbgt1, Mxi1,
Pate4, Fabp4, Ptprt, Gpr12, Gfral, Zfp704, Tmem144, Zfp746, Pxdn, C10ORF105, Scn4a, Gpr137c, Fmnl3, Arhgap4, Srsf6, Rab43, Naa30, Trf, Shroom4, Caln1, Synpo2, Cxcr2, Tmem243, Usp46, C1ORF105,
Slc30a2, Mcub, CYP2C9, Dcp2, Nufip1, Cog3, Thap2, Lad1, Plcb1, Lsamp, Pik3r6, Vamp2, Hemk1, Aff2, Gabrb2, Dpysl5, Camsap2, Ppp1r12b, Ywhab, Eno2, Zhx3, Srsf4, Dcaf5, Prcd, Tfr2,
Zfp260, Akt3, Icmt, Ptgdr, Mrpl12, Nr3c2, CYP4F12, Zbtb24, Eaf1, Marchf1, Atp6v0a2, KRT3, Cdk19, Bmi1, TTC30A, Nudt11, Diaph2, Ccdc68, Tmem120b, Rchy1, Pcdhgb4, Agtr1a, Pigk, Fkbp6, Pak5,
Katnal1, Enpp7, Dip2b, Gucy2c, Acsl6, PCDHGB3, Hipk2, Tub, Ikbip, Pax9, Slc36a4, Cdc42bpa, Pik3r1, Slc35f6, Mfap3l, Phc3, Rnf150, Ppp2r5c, Inafm1, Krtap3-3, Esrp2, Mpp2, Scn7a, Rnf123, Diras2,
Plxna4, Qrsl1, Vps13c, TRIM6-TRIM34, Prr14l, Srsf10, Wdfy3, Gabra3, Polb, Lin54, Elovl7, Parvg, Flt4, Mcm9, Rassf2, Fgf12, ZNF154, Fundc1, Wnt3, Nucks1, Bach1, Iqgap1, Gdpd1, Ppp1r15b, Kcnj14,
Sh3bgrl2, Kcnj12, Zfp629, Rimkla, Cep44, Slc5a9, Ano7, Sdha, Cnot2, Psma6, Taok1, Serpinb13, Ipo7, Kdm3b, Tbc1d30, Eif3f, C6ORF223, Piwil1, Napepld, Trim27, Zfp652, Fam120c, Prkaa1, Nos1ap, Grhl2,
Cdc42ep4, Sec16a, Pcdhga3, Adgrg2, Fam167a, Wsb1, Rnf166, Rnaseh2b, Klf3, Pde4d, Mink1, Myo5b, Ribc1, Setd6, Kcnab1, Spns1, Inpp4b, Tpt1, Cnnm4, Esr1, Rnd3, Rbm11, LTO1, Gtf2e1, Shf,
Pign, Cipc, Chuk, Zbtb38, Klhl32, Sfrp2, Isy1, Mbd1, Slc24a1, Prkca, Snrk, Nol4, KRTAP20-3, Tkfc, Tpm1, Dlat, Qser1, Ppp2r1a, Vsig10, Pfkfb2, Vangl1, Gxylt1, ZNF398, Cd40lg, Nudcd3,
KIAA0040, Cers3, Elk4, Ca3, Sgsm2, Sbf2, Dpyd, Aco1, Grin2a, Sec14l5, Sez6, Abcb9, Plxna1, Chd7, Slc2a10, Prom2, Phf14, Dusp3, Taf5, Asap1, Vps53, Zfp507, Midn, Map9, Ssr2,
Lpp, Cdhr3, Dgkb, Vdr, Myl3, Gnpnat1, Kbtbd11, Kcns2, DIRC1, Zmat3, Dnm1, Fignl1, Paqr4, Rpia, Aacs, Sh3gl3, Bltp3a, Trib2, Ube4b, Mxra7, Lynx1, Snai2, Tnfsf15, Slc49a4, Xrcc6,
Dyrk1a, Hdac4, Cdc14b, Pcdhgb5, Rab11fip2, Sprtn, Rhbdf2, Scamp5, Med13, Per3, Fktn, Clic4, Sertad2, Spats2l, Slc2a13, Sema3c, Pdzd11, Cyb561a3, Spata18, Rassf8, Pdpr, Tdrd9, Cdc50a, Ms4a12, Foxl2,
Agpat2, Raph1, Fam53c, Maf, Ankrd27, Slc12a4, Zc3hav1, Thbs2, Ubxn8, Pcdhga8, Zcchc4, F11r, Ubxn7, Hpcal4, Mrpl30, Denr, Klf6, Shisa5, Rbsn, Tor1aip1, Yod1, Osbpl5, Rab11fip5, Igsf11, Tstd2,
Ppargc1b, Arhgap28, Dpy19l2, C5ORF24, Shisa3, Usp50, Slc17a5, Mfap3, Tspan17, Bmp8a, Mat2b, Chst4, Myt1, Pou3f2, Mef2a, Gstm3, Wnk3, Ca13, Trim34a, Dscc1, Trim7, Scn3a, Acvr2b, Klhl18, Cadm1,
Rnf169, Plagl2, Gosr1, Lcp1, Bcl2l14, Dync2li1, Xk, Rab26, Glod4, Glra2, Foxo1, Dido1, Slc39a14, Zbtb33, Stmn3, Ptpdc1, Hsf5, Gulp1, Unc5d, Nup62cl, Sh2b3, Git2, Ino80d, Rbms2, Ccny,
Slc20a2, Sptbn1, Nr3c1, Scd1
